Organism: Homo sapiens
Source: ChEA3 tissue library, prostate
Content: genes co-expressed with the factor in samples of this tissue

Co-expressed genes (300):
RP11-983G14.5, CHGA, RP1-93L7.4, NF1P4, AC084290.2, AC005357.1, MTCO2P19, LLNLF-191C12.1, RP11-107E21.1, NF1P9, CEACAM22P, MED15P6, CTD-2311B13.10, RP11-307E17.9, PRELID1P2, RPL5P16, MTND1P3, RP11-346E8.1, HSPE1P21, OR11K1P, VN1R1, AC006116.14, SKA2P1, KRR1, RP11-812D23.1,
CHGB, RP11-268G12.2, GS1-257G1.1, GMCL1, CTD-2027I19.2, AC006042.8, ZDHHC17, RP11-715F3.1, TRPC5, RP11-928F19.3, RP11-645C24.4, BRAP, TLDC2, RP11-294C11.7, ZFP37, MTND5P16, RP11-350G24.2, GUF1, BCLAF1, SLC38A11, RP11-169D4.4, DDX52, ONECUT2, CHM, PRDX2P4,
MTND2P14, ZNF443, RP1-136J15.1, NKAPD1, TENT4B, REST, GNPDA2, GCFC2, APPL1, CTD-2266L18.1, ZNF654, FRS2, VN1R78P, TAS2R64P, RP11-159H10.4, ZNF254, KIAA1143, BAG5, CUL5, FBXO33, FAM217B, TOPORS, NF1P7, ZNF402P, KLHL8,
GABPA, ARL14EP, WDR7, RIF1, APOOL, UTP23, MTND4P34, KICS2, ZC2HC1A, ZNF799, RAB3GAP2, CCDC43, ZNF830, LCORL, CRNKL1, FAM204A, USP37, MTND4P31, BTBD10P2, METTL14, ZNF227, UBE3A, NFXL1, ZNF41, ZNF564,
NAA35, GTPBP8, BRCC3, ZBTB11, ZHX1, DNAH14, CEP57, SPAST, NFYB, RP13-228J13.6, DNAJC21, POLR1F, BAG4, NF1P1, GPATCH2, OSBPL8, VEZT, ZNF93, MTND4P16, TRAPPC13P1, AP000350.6, CYP2C61P, KBTBD6, SAR1AP4, SDAD1,
ZNF644, IFT88, RPAP3, TDG, AASDH, PTP4A1P3, SNRPGP17, ZNF468, XPA, NAA15, AC074367.1, PWWP2A, RO60, SLC30A6, RP11-536C10.21, RSRC1, DPP8, ARL13B, ZNF567, SELENOI, BLTP3B, PTPN11, ETAA1, MTATP6P27, RP11-22B10.3,
COIL, RP11-255H23.2, DYNC1LI1, PIGM, SP4, ZNF836, ZNF112, SMC3, CEBPZ, B3GAT2, ANKRD49, RP11-603B24.1, ACTR8, AQR, TLCD5, ZNF260, MPHOSPH10, IDH3A, ZNF24, CCDC59, FZD3, ATAD1, PRPF40A, ENOX2, TMEM161B,
GTF2H3, ZBTB8OSP2, STAG3L4, ZNF256, NUDT21, LCA5L, ZNF420, ZNF207, CDADC1, FAM227B, CWC22, CH507-152C13.4, CHMP4C, IGHVIII-20-2, AGGF1, NRXN1, EXOC6, AP5M1, SBNO1, CHIC1, TRAJ12, DCUN1D1, BORCS7, HCFC2, RPL36AP43,
ZNF658B, ZNF286A, ZNF285, PIGX, PGGT1B, PPP2R1B, ZNF229, LNPK, GSTCD, MTCO3P21, CCSAP, SPRY3, ZNF257, CEP97, ZNF614, FSD1L, ZNF566, PUS10, ING3, FAM9B, RP1-27C22.1, THAP12, TSNAX, SCYL2, IFNAR1,
TBCEL, FAM76B, MIER3, ODR4, RP11-746P2.5, NBN, ZNF92, EXOSC9, NUFIP2, CDC40, ZCCHC7, MYO16, RP11-408A13.2, BP-21201H5.1, ZNF14, SP3, SPPL2A, FBXL3, SMIM10L1, ACBD5, KLHL23, CRIPT, QRSL1, ZNF582, CEBPZOS,
TGS1, ZBTB41, CCDC25, PIGFP3, SLC30A9, TMA16, LIG4, BCDIN3D, RAD1, METTL15, RPL37P15, ZNF148, RP5-1021I20.4, ZNF271P, SPTLC2, HNRNPA3P13, PDCL, RP11-810K23.9, NAPB, ETNK1, KRTAP27-1, ZNF607, ZNF658, RAB8B, EEA1,
PBRM1, TOP2B, NAA30, METAP2, UTP14C, CTC-359D24.3, FRG1FP, ZBTB6, DNAJC19P6, RIOK1, C2CD5, RBM12, MTRF1L, MIS18BP1, CCNT1, ERCC4, FAM171B, GATC, SENP1, FOXN2, ANKRD20A17P, ZNF100, ZNF45, RPRD1A, SCLT1

Transcription factor: ZNF180 (zinc finger protein 180)
